renal artery morphogenesis
Homo sapiens, Gene Ontology annotations

The process in which the anatomical structure of a renal artery is generated and organized. Renal arteries supply the kidneys with blood.

Identifier: GO:0061441
Parent terms: is a artery morphogenesis; part of kidney vasculature morphogenesis
Aspect: biological process
Evidence codes: IEA electronic annotation; IEP expression pattern

Genes annotated directly (2):
- NRP1 (neuropilin 1): involved in, IEA
- PKD2 (polycystin 2, transient receptor potential cation channel): involved in, IEP PMID:11891195
